Organism: Rattus norvegicus
Source: Reactome, Enrichment Map gene sets
Note: members projected from human orthologs

Genes (31):
Hs3st2, Sdc4, Gpc4, Hs6st1, Sdc3, Hs3st6, Ext2, Ext1, Ndst2, Gpc3, Sdc1, Hs3st4, Ndst4, Gpc6, Hs2st1, Sdc2, Slc35d2, Ndst3, Ndst1, Hs6st3, Extl2, Agrn, Hs3st5, Hs6st2, Hs3st3a1,
Gpc5, Hs3st3b1, Gpc1, Extl3, Hs3st1, Gpc2

Pathway: HS-GAG biosynthesis
Identifier: R-RNO-2022928.1
